Organism: Homo sapiens
Source: DSigDB
Evidence: PubChem bioassay activity

Targets (4):
- AR (androgen receptor): Ratio Potency (uM) 0.000648625 uM; Potency 0.0133 uM; Ratio Potency (uM) 0.169301 uM; Potency 0.19 uM
- ESR1 (estrogen receptor 1): Potency 0.1679 uM; Potency 0.5354 uM; Ratio Potency (uM) 0.64799 uM
- NR3C1 (nuclear receptor subfamily 3 group C member 1)
- TDP1 (tyrosyl-DNA phosphodiesterase 1): Potency 14.9631 uM

Compound: GESTODENE
